fatty acyl-CoA hydrolase activity
Xenopus tropicalis, Gene Ontology annotations

Catalysis of the reaction: a fatty acyl-CoA + H2O = a fatty acid + CoA + H+.

Identifier: GO:0047617
Synonyms: acyl-CoA thioesterase activity; acyl-CoA thiolesterase activity
Parent terms: is a acyl-CoA hydrolase activity
Child terms with annotated genes: long-chain fatty acyl-CoA hydrolase activity (4); short-chain fatty acyl-CoA hydrolase activity (1)
Aspect: molecular function
Evidence codes: IBA biological aspect of ancestor; IEA electronic annotation

Genes annotated directly (4):
- acot13 (acyl-CoA thioesterase 13): enables, IEA; IBA
- acot9 (acyl-CoA thioesterase 9): enables, IEA; IBA
- acot8 (acyl-CoA thioesterase 8): enables, IEA; IBA
- acot7 (acyl-CoA thioesterase 7): enables, IEA

Genes annotated directly: enables, IBA (10):
acot2 baat LOC100488333 LOC100496940 LOC100497260 LOC100497423 LOC100497580 LOC100497738 LOC100498625 LOC116408197

Further genes annotated to more specific terms (4):
- acot11 (acyl-CoA thioesterase 11)
- hibch (3-hydroxyisobutyryl-CoA hydrolase)
- LOC101735170 (acyl-coenzyme A thioesterase THEM4)
- pla2g6 (phospholipase A2 group VI)
